GO term: regulation of CAMKK-AMPK signaling cascade
Species: Xenopus tropicalis
Database: Gene Ontology annotations
Description: Any process that modulates the frequency, rate or extent of CAMKK-AMPK signaling cascade.
Identifier: GO:1905289
Parent terms: is a regulation of calcium-mediated signaling
Regulates: regulates CAMKK-AMPK signaling cascade
Aspect: biological process
Evidence codes: IBA biological aspect of ancestor

Genes annotated directly (1):
- htt (huntingtin): involved in, IBA
